# GAGCACC

Organism: Homo sapiens
Source: miEAA, miRBase Seed family mature

microRNAs (1):
hsa-miR-3663-3p
